# Silica

Organism: Homo sapiens
Source: DSigDB
Evidence: text mining of abstracts

Genes named with it (40):
- ACE (angiotensin I converting enzyme): PMID 23022778, 22804930, 22575538, 22536244, 21121361
- ACIN1 (apoptotic chromatin condensation inducer 1): PMID 23529954, 20572265, 22944357, 21928296, 21316060, 20155740
- ACKR5 (atypical chemokine receptor 5): PMID 23746642, 24053909, 22815821, 24370286, 24370286, 24267795
- ALB (albumin): PMID 23141705, 22099664, 20149436, 20692384, 24985212, 20851677
- ARPP21 (cAMP regulated phosphoprotein 21): PMID 21879950, 23223272, 22875042, 22805750, 24389081, 23164071
- BBS9 (Bardet-Biedl syndrome 9): PMID 20127912, 20572265, 24999068, 22532354, 22178191, 21873813
- CASP3 (caspase 3): PMID 21311600, 23329178, 22198050, 23241118, 22931364
- CFB (complement factor B): PMID 23808659, 24591006, 24285587, 20586472, 24679949, 24736571
- CYCS (cytochrome c, somatic): PMID 22208693, 20669212, 20471750, 21477803, 21766316, 21890140
- CYLD (CYLD lysine 63 deubiquitinase): PMID 20210456, 20583805, 22348886, 23308367, 24284882, 23153118
- CYREN (cell cycle regulator of NHEJ): PMID 24719482, 24983729, 23729720, 22717230, 24347448, 25080772
- DNER (delta/notch like EGF repeat containing): PMID 22226554, 23308367, 19761265, 24641203, 20352830, 22000096
- DSC2 (desmocollin 2): PMID 21648198, 23618274, 20415443, 24368106, 24905829, 21880355
- F3 (coagulation factor III, tissue factor): PMID 21595418, 24737614, 23849784, 23958113, 22589160, 23806357
- FN1 (fibronectin 1): PMID 24657645, 20701964, 20692384, 24985212, 24053909, 23241118
- GCK (glucokinase): PMID 21612249, 22093189, 21456609, 21873813, 22112286, 23806357
- GLI2 (GLI family zinc finger 2): PMID 23623845, 20824960, 24513963, 22445670, 19850119, 22769972
- GTF2A1L (general transcription factor IIA subunit 1 like): PMID 20038115, 21410232, 21446453, 21770100, 22438736, 23616941
- HMOX1 (heme oxygenase 1): PMID 25018384, 25018384, 24102468, 22942180, 22125774, 22125774
- HPD (4-hydroxyphenylpyruvate dioxygenase): PMID 20650318, 22926644, 20034569, 21277372, 23353812
- IL1B (interleukin 1 beta): PMID 20561679, 20561679, 22182752, 23322373, 23640035
- IL6 (interleukin 6): PMID 22504169, 24033792, 24033792, 22300531, 22445670, 22453811
- INS (insulin): PMID 21779606, 21939240, 24375486, 24646632, 22112286, 22902529
- LDHA (lactate dehydrogenase A): PMID 24025635, 22974794, 24495247, 20686330, 20865387, 21126422
- LYPD4 (LY6/PLAUR domain containing 4): PMID 22536275, 21364203, 20701747, 22457229, 21685405
- LYZ (lysozyme): PMID 21728288, 23956076, 22938334, 22226554, 21247739, 21761888
- MAS1 (MAS1 proto-oncogene, G protein-coupled receptor): PMID 23746385, 20230603, 21479290, 20580377, 21702464, 23068887
- NONO (non-POU domain containing octamer binding): PMID 22534002, 22882971, 20561679, 23402370, 25054161, 22924492
- OPTN (optineurin): PMID 23885223, 22214156, 23183446, 22445670, 22769972, 21793771
- PHETA1 (PH domain containing endocytic trafficking adaptor 1): PMID 21553195, 22158825, 22750108, 23880737, 24552363, 23124473
- PITX1 (paired like homeodomain 1): PMID 19663551, 22537122, 24725923, 20136392, 22847065, 23828324
- PRSS3 (serine protease 3): PMID 21733664, 23701026, 20931968, 21280225, 24383398
- PVALB (parvalbumin): PMID 21477803, 21890140, 22902529, 20931968, 21280225, 23686566
- RUNX2 (RUNX family transcription factor 2): PMID 21688830, 21293529, 21361595, 20672594, 22299931, 23697134
- SLC25A16 (solute carrier family 25 member 16): PMID 24773461, 21391676, 22339303, 24712439, 20429563, 21846502
- SLC25A20 (solute carrier family 25 member 20): PMID 22999465, 23614879, 20931968, 23684695, 23684695
- SLC7A1 (solute carrier family 7 member 1): PMID 22366223, 23196406, 24718629, 20041762, 22985735, 24084352
- TBX1 (T-box transcription factor 1): PMID 24910856, 23421223, 22000096, 24266146, 24055252, 20423123
- TNF (tumor necrosis factor): PMID 20085295, 22214156, 22335161, 20529962, 20529962, 24603312
- TRAPPC9 (trafficking protein particle complex subunit 9): PMID 20589059, 22138439, 20685114, 22560160, 24955635, 22397583
